Transcription factor: PCGF2 (polycomb group ring finger 2)
Species: Homo sapiens
Database: ChEA3 tissue library, ovary
Content: genes co-expressed with the factor in samples of this tissue

Co-expressed genes (300):
CCDC71, MYADML2, GLI2, FUS, MATN4, RPTOR, NAA60, MGRN1, RTN4R, ZBTB45P1, DVL3, AC112497.1, ZNF358, TTYH2, HNRNPA3, PTPN23, TBL2, CIZ1, POMGNT2, RP11-697E2.12, AC012362.3, CD276, NRG2, RNF26, C1QTNF4,
CGB1, QTRT1, ZSCAN25, ZNF598, THAP4, KCNJ12, LLGL1, INTS1, CHERP, CLIP3, DNAAF5, RPL36P18, BRI3P1, ZNF768, TCEA2, DNPH1, ZNF703, ZBTB12, FZD2, WDR6, FOXP4, FAM171A2, MED12, B4GALNT4, RFX1,
CRIPAK, ZCCHC3, VAX2, NT5DC2, WIZ, RP11-496I2.7, ZNF628, RP11-325L12.3, NRTN, RAB40C, AC004840.8, ARHGEF17, TECPR2, GLIS2, SCARF2, UBQLN4, ERF, TCF7L1, LGI3, RP11-46I1.2, CASKIN2, TELO2, SIX6, BRD4, RCOR2,
TTYH3, MLST8, LRRTM1, ASPNAT, ZNF212, TSC2, RAB11B, ZSWIM9, CBX2, NOTCH3, NCOR2, NHLRC4, RP11-670N15.2, FASN, GPR20, HCFC1, MED26, ADRA2C, RP11-644F5.12, FLRT1, WNT9A, SLC22A12, KRTAP5-6, AC007389.1, RP11-460E7.8,
MEN1, CHTF18, NELFB, EEF1B2P7, EFEMP2, TCF3, PHC1P1, SIVA1, PRKAR1B, ZNF786, CD248, MPP2, MEX3A, CTB-180A7.8, ARMC5, RP11-736N17.11, PCDHA2, MTA1, CRTC1, TMEM39B, LRPAP1, FAM27E2, NRXN2, CASKIN1, IRF2BP1,
SOX12, C1QL4, RP11-834C11.12, FOXD4, AP000593.5, KCNF1, FAM43A, CLCP1, NRARP, LRFN3, HSPBP1, AKT1, GSTP1P1, BTBD2, SCN5A, HOXD13, JMJD8, RP11-496I2.4, SETD1A, MAFIP, SEMA3G, ADRA1D, PDZD4, MAPK8IP3, EHMT2,
PEX10, PIGQ, SH3GL1, MCM2, PFKL, WDR24, VASN, RIPPLY1, ISYNA1, ADGRL1, RP11-747H12.4, ATN1, CTXN1, TSSK2, AC093838.4, GPRC5B, FAAP100, SIX5, ABHD8, P3H3, PVALEF, CTDSP1, TBL3, LRRC4B, TBCD,
DLX3, TMEM201, IRF2BPL, TPBGL, RP11-1212A22.1, TRMT61A, BTBD17, MYPOP, PDK2, ATP13A1, MED24, LRRC71, OGFOD3, OAF, HNRNPM, SLC19A1, VPS37D, ZNF282, PKD1P6, CEP131, TSPAN32, KCNC1, GPR137, AP002884.2, POM121B,
ZNF668, GIPC1, NPRL3, GM2AP1, CRAMP1, E4F1, TRIM46, ZNF316, BRME1, DIO3, LMTK1, BCL9L, ALX4, ZNF618, TLE5, RBMXL3, CDKN1C, RAX2, ULK1, SNHG33, XAB2, BRAT1, MAP1S, SNX18P25, KIAA2013,
INPP5E, DIPK1B, PCDHB18P, HS6ST1P1, CCDC78, CENPVL3, NR2F6, CMTM5, KRABD3, FKBP10, TNRC18, LHX1, TMEM132E, ESPNL, FOXD4L1, POLD1, CTB-14A14.2, H4C10P, PASK, ATG4B, ZIC4, WDR18, GTF2F1, VWFP1, GATD3,
WFS1, PRAF2, ZNF853, KEAP1, ALK, GPR135, NCDN, TEDC2, MED16, LCN10, CNNM3, LSM14B, CYP26B1, NTN3, ZMIZ2, DUSP9, FOXO3B, DGKZ, FBXL12, RP11-49P4.7, UCK1, TSSC4, PKD1P1, SYNGR4, SPSB3,
SPINDOC, RP11-671M22.4, ARX, WDR25, HNRNPA0, MUS81, ASB12, MIB2, ELOF1, GTPBP6, FGFRL1, CORO1B, FBXL19, CCDC74A, SPATA25, STK25, ZNF687, SGSH, TRIL, FAM181A, ZNF219, MTCO2P8, CCDC74B, ROR2, FIZ1
